Organism: Mus musculus
Source: miEAA, GO Annotations indirect mature

microRNAs (1):
mmu-miR-136-5p

microRNA set: DNA clamp unloader activity (GO:0061860)
